PMC10350897-j biol-2022-0528-S1.pdf-68-GPBP1L1 GPBP1L1
Homo sapiens, Enrichr library Rummagene transcription factors

Study: PMC10350897
Set type: gene sets mined from supplementary tables of open-access papers
Resource: https://rummagene.com/

Genes (58):
GPR21, GPR137, GPR153, GPR84, GPR20, GPRIN1, GPR4, GPCPD1, GPS1, GPRIN2, GPKOW, GPR162, GPD1, GPC1, GPC6, GPC3, GPR135, GPSM2, GPR55, GPR107, GPR146, GPR34, GPC2, GPR52, GPR180,
GPR18, GPSM3, GPC4, GPI, GPR75, GPR27, GPR137B, GPN1, GPR63, GPD1L, GPN2, GPRC5A, GPT2, GPT, GPRIN3, GPR37L1, GPN3, GPSM1, GPHN, GPM6B, GPNMB, GPR157, GPR132, GPR3, GPRC5B,
GPR183, GPR65, GPR173, GPR176, GPR108, GPR155, GPS2, GPR68
